Organism: Homo sapiens
Source: Enrichr library BioPlanet 2019
Set type: genes taking part in a curated pathway
Resource: https://tripod.nih.gov/bioplanet/

Genes (19):
- AKT1 (AKT serine/threonine kinase 1)
- BCL2 (BCL2 apoptosis regulator)
- EGFR (epidermal growth factor receptor)
- HSP90AA1 (heat shock protein 90 alpha family class A member 1)
- IGF1R (insulin like growth factor 1 receptor)
- KRAS (KRas proto-oncogene, GTPase)
- MYC (MYC proto-oncogene, bHLH transcription factor)
- POLR2A (RNA polymerase II subunit A)
- PPP2CA (protein phosphatase 2 catalytic subunit alpha)
- PPP2R5D (protein phosphatase 2 regulatory subunit B'delta)
- PRKCA (protein kinase C alpha)
- RB1 (RB transcriptional corepressor 1)
- TEP1 (telomerase associated protein 1)
- TERF1 (telomeric repeat binding factor 1)
- TERT (telomerase reverse transcriptase)
- TNKS (tankyrase)
- TP53 (tumor protein p53)
- XRCC5 (X-ray repair cross complementing 5)
- XRCC6 (X-ray repair cross complementing 6)

Set: Telomeres, telomerase, cellular aging, and immortality
